Akodon azarae: curated Gene Ontology annotations
Source: UniProt-GOA
Evidence codes: ISS sequence or structural similarity

cytoplasm (cellular component, GO:0005737)
- SRY (Sex-determining region Y protein): located in, ISS

mitochondrial inner membrane (cellular component, GO:0005743)
- MT-CYB (Cytochrome b): located in, ISS

nuclear speck (cellular component, GO:0016607)
- SRY: located in, ISS

nucleus (cellular component, GO:0005634)
- SRY: located in, ISS
